GO term: protein methylation
Species: Saccharomyces cerevisiae S288C
Database: Gene Ontology annotations
Description: The addition of a methyl group to a protein amino acid. A methyl group is derived from methane by the removal of a hydrogen atom.
Identifier: GO:0006479
Synonyms: protein amino acid methylation
Parent terms: is a protein alkylation; is a macromolecule methylation
Child terms with annotated genes: peptidyl-histidine methylation (1); peptidyl-lysine methylation (7)
Aspect: biological process
Evidence codes: IMP mutant phenotype

Genes annotated directly (1):
- SET1 (histone methyltransferase SET1): involved in, IMP PMID:23469257

Further genes annotated to more specific terms (8):
- EFM1 (protein-lysine N-methyltransferase)
- EFM3 (protein-lysine N-methyltransferase)
- EFM5 (protein-lysine N-methyltransferase)
- HPM1 (protein-histidine N-methyltransferase)
- RKM1 (protein-lysine N-methyltransferase)
- RKM2 (protein-lysine N-methyltransferase)
- RKM3 (protein-lysine N-methyltransferase)
- RKM4 (ribosomal lysine N-methyltransferase)
